Organism: Rattus norvegicus
Source: Gene Ontology annotations
Aspect: biological process
Evidence codes: IBA biological aspect of ancestor; IEA electronic annotation; ISO sequence orthology; TAS traceable author statement

Genes annotated directly (10):
- Aldoa (aldolase, fructose-bisphosphate A): involved in, ISO
- Lmod3 (leiomodin 3): involved in, IEA; ISO
- Myh1 (myosin heavy chain 1): involved in, TAS PMID:8227143
- Myh6 (myosin heavy chain 6): acts upstream of or within, ISO | involved in, ISO
- Myh7 (myosin heavy chain 7): involved in, ISO
- Mylk2 (myosin light chain kinase 2): involved in, IBA; ISO
- Pgam2 (phosphoglycerate mutase 2): involved in, IEA; ISO
- Ryr1 (ryanodine receptor 1): involved in, IBA
- Ryr2 (ryanodine receptor 2): involved in, IBA
- Vps54 (VPS54 subunit of GARP complex): involved in, ISO

Genes annotated directly: acts upstream of or within, ISO (9):
Nos1, Ryr3, Cacna1s, Gaa, Large1, Ark2n, Dmd, Arg2, Tnni3

Further genes annotated to more specific terms (106):
Kcne4, Atp1a3, Scn4b, Chuk, Grk2, Dmpk, Gsn, Kcnq1, Scn5a, Tnnt1, Actc1, Scn2b, Cacnb2, Selenon, Tlr4, Chrnb1, Csrp3, Myh14, Hsp90aa1, Chrnd, Kcnn2, Homer1, Atp1a2, Snta1, Gpd1l,
Dlg1, Map2k3, Uty, Zfas1, Eef2, Ca3, Smad5, Kcna5, Ank2, Myl1, Mtor, Myl1_v1, Srsf1, Cacna1g, Myh8, Atp8a2, Tnni1, Ttn, Myl2, Kcnj5, Scn3b, Nup155, Synm, Abcc9, Met,
Kcnd3, Kcnj8, Atp1b1, Kcne1, Pkp2, Tnni2, Vegfb, Mb, Map2k6, Stac, Tnf, Tcap, Casq2, Ppp1r13l, Kcnj2, Psen2, Rps6kb1, Scn1b, Kcne5, Scn1a, Gja5, Mybpc3, Slc8a1, Cxcr4, Cacna1c,
Tnnc1, Stac2, Myl3, Tnnc2, Cav3, Nkx2-5, Kcne3, Sgcd, Cacna1d, Atp1a1, Cacna2d1, Tnnt2, Jsrp1, Myl4, Kcne2, Tpm1, Stac3, Adrb2, Myh3, Tnnt3, C16h10orf71, Slc9a1, Pik3ca, Chrna1, Chrne,
Chrng, Ikbkb, Kcnh2, Ccdc78, Ddit3, Camk2d

GO term: striated muscle contraction
A process in which force is generated within striated muscle tissue, resulting in the shortening of the muscle. Force generation involves a chemo-mechanical energy conversion step that is carried out by the actin/myosin complex activity, which generates force through ATP hydrolysis. Striated muscle is a type of muscle in which the repeating units (sarcomeres) of the contractile myofibrils are arranged in registry throughout the cell, resulting in transverse or oblique striations observable at the level of the light microscope.
Identifier: GO:0006941
Synonyms: sarcomeric muscle contraction
Parent terms: is a muscle contraction
Child terms with annotated genes: skeletal muscle contraction (40); cardiac muscle contraction (79)
